Organism: Mus musculus
Source: miEAA, GO Annotations indirect mature

microRNAs (26):
- mmu-miR-363-5p
- mmu-miR-298-5p
- mmu-miR-876-5p
- mmu-miR-3097-3p
- mmu-miR-292a-5p
- mmu-miR-802-5p
- mmu-miR-10a-5p
- mmu-miR-717
- mmu-miR-339-5p
- mmu-miR-669e-5p
- mmu-miR-3074-2-3p
- mmu-miR-706
- mmu-miR-709
- mmu-miR-1933-3p
- mmu-miR-335-3p
- mmu-miR-1912-3p
- mmu-miR-431-5p
- mmu-miR-874-3p
- mmu-miR-10b-5p
- mmu-miR-1194
- mmu-miR-466d-5p
- mmu-miR-466k
- mmu-miR-466i-5p
- mmu-miR-290a-5p
- mmu-miR-466l-5p
- mmu-miR-1199-5p

microRNA set: complement receptor mediated signaling pathway (GO:0002430)
